Organism: Homo sapiens
Source: Enrichr library DisGeNET
Set type: genes associated with a disease
Resource: https://www.disgenet.org

Genes (142):
- AARS1 (alanyl-tRNA synthetase 1)
- ACY1 (aminoacylase 1)
- ADK (adenosine kinase)
- ADSL (adenylosuccinate lyase)
- AGA (aspartylglucosaminidase)
- ALG1 (ALG1 chitobiosyldiphosphodolichol beta-mannosyltransferase)
- ALG13 (ALG13 UDP-N-acetylglucosaminyltransferase subunit)
- ALG3 (ALG3 alpha-1,3- mannosyltransferase)
- AP3D1 (adaptor related protein complex 3 subunit delta 1)
- ATP6AP2 (ATPase H+ transporting accessory protein 2)
- ATP8A2 (ATPase phospholipid transporting 8A2)
- ATRX (ATRX chromatin remodeler)
- AUH (AU RNA binding methylglutaconyl-CoA hydratase)
- B3GLCT (beta 3-glucosyltransferase)
- BCAP31 (B cell receptor associated protein 31)
- BCS1L (BCS1 ubiquinol-cytochrome c reductase complex chaperone)
- BSCL2 (BSCL2 lipid droplet biogenesis associated, seipin)
- C9orf72 (C9orf72-SMCR8 complex subunit)
- CARS2 (cysteinyl-tRNA synthetase 2, mitochondrial)
- CLN3 (CLN3 lysosomal/endosomal transmembrane protein, battenin)
- CLN6 (CLN6 transmembrane ER protein)
- CLN8 (CLN8 transmembrane ER and ERGIC protein)
- CLPB (ClpB family mitochondrial disaggregase)
- COG4 (component of oligomeric golgi complex 4)
- COL18A1 (collagen type XVIII alpha 1 chain)
- COQ9 (coenzyme Q9)
- CTDP1 (CTD phosphatase 1)
- CTNS (cystinosin, lysosomal cystine transporter)
- CTSD (cathepsin D)
- CYP27A1 (cytochrome P450 family 27 subfamily A member 1)
- DGUOK (deoxyguanosine kinase)
- DHFR (dihydrofolate reductase)
- DMPK (DM1 protein kinase)
- DNAJC3 (DnaJ heat shock protein family (Hsp40) member C3)
- DNM1L (dynamin 1L)
- DNMT1 (DNA methyltransferase 1)
- DPYD (dihydropyrimidine dehydrogenase)
- ERCC6 (ERCC excision repair 6, chromatin remodeling factor)
- ERCC8 (ERCC excision repair 8, CSA ubiquitin ligase complex subunit)
- EXOSC3 (exosome component 3)
- FADD (Fas associated via death domain)
- FARS2 (phenylalanyl-tRNA synthetase 2, mitochondrial)
- FBXL4 (F-box and leucine rich repeat protein 4)
- FH (fumarate hydratase)
- FRRS1L (ferric chelate reductase 1 like)
- FUCA1 (alpha-L-fucosidase 1)
- GBA1 (glucosylceramidase beta 1)
- GBA2 (glucosylceramidase beta 2)
- GJC2 (gap junction protein gamma 2)
- GLB1 (galactosidase beta 1)
- GM2A (ganglioside GM2 activator)
- GNAO1 (G protein subunit alpha o1)
- HACE1 (HECT domain and ankyrin repeat containing E3 ubiquitin protein ligase 1)
- HECW2 (HECT, C2 and WW domain containing E3 ubiquitin protein ligase 2)
- HEPACAM (hepatic and glial cell adhesion molecule)
- HRAS (HRas proto-oncogene, GTPase)
- HTRA2 (HtrA serine peptidase 2)
- IBA57 (iron-sulfur cluster assembly factor IBA57)
- IFIH1 (interferon induced with helicase C domain 1)
- ITPA (inosine triphosphatase)
- KANK1 (KN motif and ankyrin repeat domains 1)
- KIDINS220 (kinase D interacting substrate 220)
- LYRM7 (LYR motif containing 7)
- MAN2B1 (mannosidase alpha class 2B member 1)
- MARS2 (methionyl-tRNA synthetase 2, mitochondrial)
- MFSD8 (major facilitator superfamily domain containing 8)
- MLLT1 (MLLT1 super elongation complex subunit)
- MOCS1 (molybdenum cofactor synthesis 1)
- MOCS2 (molybdenum cofactor synthesis 2)
- MOGS (mannosyl-oligosaccharide glucosidase)
- MPDU1 (mannose-P-dolichol utilization defect 1)
- MTR (5-methyltetrahydrofolate-homocysteine methyltransferase)
- MTRR (5-methyltetrahydrofolate-homocysteine methyltransferase reductase)
- MVK (mevalonate kinase)
- NAA10 (N-alpha-acetyltransferase 10, NatA catalytic subunit)
- NACC1 (nucleus accumbens associated 1)
- NADK2 (NAD kinase 2, mitochondrial)
- NAGA (alpha-N-acetylgalactosaminidase)
- NFIX (nuclear factor I X)
- PCCA (propionyl-CoA carboxylase subunit alpha)
- PCCB (propionyl-CoA carboxylase subunit beta)
- PCK1 (phosphoenolpyruvate carboxykinase 1)
- PCLO (piccolo presynaptic cytomatrix protein)
- PDHA1 (pyruvate dehydrogenase E1 subunit alpha 1)
- PEX19 (peroxisomal biogenesis factor 19)
- PGAP1 (post-GPI attachment to proteins inositol deacylase 1)
- PIGG (phosphatidylinositol glycan anchor biosynthesis class G (EMM blood group))
- PIGL (phosphatidylinositol glycan anchor biosynthesis class L)
- PIGN (phosphatidylinositol glycan anchor biosynthesis class N)
- PIGT (phosphatidylinositol glycan anchor biosynthesis class T)
- PLA2G6 (phospholipase A2 group VI)
- PLK4 (polo like kinase 4)
- POGZ (pogo transposable element derived with ZNF domain)
- PPT1 (palmitoyl-protein thioesterase 1)
- PQBP1 (polyglutamine binding protein 1)
- PUF60 (poly(U) binding splicing factor 60)
- PUS3 (pseudouridine synthase 3)
- QARS
- RAB23 (RAB23, member RAS oncogene family)
- RAB3GAP1 (RAB3 GTPase activating protein catalytic subunit 1)
- RARS2 (arginyl-tRNA synthetase 2, mitochondrial)
- RNASEH2A (ribonuclease H2 subunit A)
- RNASEH2B (ribonuclease H2 subunit B)
- RNF216 (ring finger protein 216)
- ROGDI (rogdi atypical leucine zipper)
- SCN1A (sodium voltage-gated channel alpha subunit 1)
- SEPSECS (Sep (O-phosphoserine) tRNA:Sec (selenocysteine) tRNA synthase)
- SERPINI1 (serpin family I member 1)
- SETBP1 (SET binding protein 1)
- SLC12A5 (solute carrier family 12 member 5)
- SLC17A5 (solute carrier family 17 member 5)
- SLC1A2 (solute carrier family 1 member 2)
- SLC1A4 (solute carrier family 1 member 4)
- SLC25A22 (solute carrier family 25 member 22)
- SLC33A1 (solute carrier family 33 member 1)
- SLC35A2 (solute carrier family 35 member A2)
- SMG9 (SMG9 nonsense mediated mRNA decay factor)
- SPTAN1 (spectrin alpha, non-erythrocytic 1)
- STAMBP (STAM binding protein)
- STXBP1 (syntaxin binding protein 1)
- SUCLA2 (succinate-CoA ligase ADP-forming subunit beta)
- SUCLG1 (succinate-CoA ligase GDP/ADP-forming subunit alpha)
- SUMF1 (sulfatase modifying factor 1)
- TANGO2 (transport and golgi organization 2 homolog)
- TBCK (TBC1 domain containing kinase)
- TCTN3 (tectonic family member 3)
- TECPR2 (tectonin beta-propeller repeat containing 2)
- TK2 (thymidine kinase 2)
- TOE1 (target of EGR1, exonuclease)
- TPP1 (tripeptidyl peptidase 1)
- TREM2 (triggering receptor expressed on myeloid cells 2)
- TREX1 (three prime repair exonuclease 1)
- TTC19 (tetratricopeptide repeat domain 19)
- TUBGCP6 (tubulin gamma complex component 6)
- TWNK (twinkle mtDNA helicase)
- TYROBP (transmembrane immune signaling adaptor TYROBP)
- UBA5 (ubiquitin like modifier activating enzyme 5)
- UCHL1 (ubiquitin C-terminal hydrolase L1)
- VPS53 (VPS53 subunit of GARP complex)
- WDR45 (WD repeat domain 45)
- WFS1 (wolframin ER transmembrane glycoprotein)
- ZNF335 (zinc finger protein 335)

Gene list: Supratentorial atrophy
